Organism: Caenorhabditis elegans
Source: WormEnrichr library Coexpression Predicted GO Biological Process 2018
Set type: genes predicted for the term from their co-expression with genes already linked to it

Genes (200):
aak-1, aap-1, aars-1, age-1, algn-8, ama-1, ani-1, ani-2, ani-3, apc-1, apc-17, athp-2, atl-1, atm-1, atx-2, C56C10.11, cdk-11.1, cdk-12, cdt-2, ced-5, cfp-1, cids-2, clk-2, cls-2, cmtr-1,
cogc-2, cogc-8, coh-4, cpsf-1, daf-15, daf-2, dcap-2, dcr-1, ddl-2, depd-5, dhc-1, dna-2, dog-1, ears-2, ect-2, eel-1, efk-1, egl-45, ego-2, enu-3.2, enu-3.3, enu-3.5, enu-3.6, eor-1, exo-1,
F22G12.4, F25G6.9, F55F10.1, fan-1, fbf-1, fcd-2, fln-1, gap-3, gck-1, gcn-1, gcn-2, gex-3, gla-3, gld-2, glh-1, glh-2, gly-14, golg-2, gpa-16, hcp-1, hcp-2, hecd-1, him-1, hira-1, his-48,
hsr-9, imb-3, ints-1, ints-2, kin-18, kin-4, klp-19, lem-3, let-363, let-765, lex-1, lin-13, lin-45, lin-65, lpd-3, lsy-12, mat-1, math-33, mcd-1, mdt-17, mel-28, mes-6, met-2, msh-5, msh-6,
mtr-4, mus-101, mut-14, mut-16, mut-7, mys-2, nkcc-1, nmy-2, nop-1, nos-3, npp-10, npp-16, npp-21, npp-3, npp-6, npp-8, nrde-1, pad-1, phkb-1, pifk-1A, pign-1, pigo-1, pigw-1, pir-2, pms-2,
pole-1, polk-1, polq-1, prg-1, prp-8, psme-4, puf-8, R05D3.12, R05D3.8, R06F6.8, rcq-5, rga-3, rict-1, rin-1, rod-1, rrf-3, rsa-2, rtel-1, sac-2, scc-2, scc-3, sec-16A.1, sec-31, set-2, set-9,
sftb-1, shq-1, sinh-1, smc-4, smg-3, smgl-2, smk-1, snrp-200, spd-2, spr-5, ssl-1, sumv-2, sur-2, syx-16, taf-1, taf-2, taf-6.2, tag-124, tat-1, tat-3, tbc-2, tftc-1, tim-1, toca-2, toe-1,
top-3B, tra-2, trm-1, trpp-10, trr-1, tsr-1, ttc-7, ubr-1, ubr-5, vps-13D, vps-15, vps-18, vps-51, wapl-1, wht-2, wnk-1, wrn-1, xpc-1, xpf-1, xpo-1, Y54E2A.4, Y57A10A.31, znfx-1, zyg-8, zyg-9

Set: primary sex determination, germ-line (GO:0007542)
